Organism: Homo sapiens
Source: Rat Genome Database disease ontology annotations
Evidence codes: EXP inferred from experiment; IAGP association of genotype and phenotype

Genes annotated directly (9):
- DES (desmin): IAGP from ClinVar PMID:25741868
- DSC2 (desmocollin 2): IAGP from ClinVar
- DSG2 (desmoglein 2): IAGP from ClinVar PMID:16199547; IAGP from ClinVar PMID:16773573
- DSP (desmoplakin): IAGP from ClinVar PMID:20716751; IAGP from ClinVar PMID:25741868
- LMNA (lamin A/C): IAGP from ClinVar; IAGP from ClinVar PMID:25741868
- OBSCN (obscurin, cytoskeletal calmodulin and titin-interacting RhoGEF): IAGP from ClinVar PMID:25741868
- PKP2 (plakophilin 2): EXP from CTD; IAGP from ClinVar; IAGP from OMIM; 42 more
- PPP1R3A (protein phosphatase 1 regulatory subunit 3A): IAGP from ClinVar PMID:25741868
- RYR2 (ryanodine receptor 2): IAGP from ClinVar PMID:25741868

Disease: arrhythmogenic right ventricular dysplasia 9
An arrhythmogenic right ventricular dysplasia that has material basis in heterozygous mutations in the PKP2 gene on chromosome 12p11.
Identifier: DOID:0110077
Synonyms: arrhythmogenic right ventricular cardiomyopathy 9; arrhythmogenic right ventricular cardiomyopathy, type 9; ARVC9; ARVD9; familial arrhythmogenic right ventricular dysplasia 9
Parent terms: is a arrhythmogenic right ventricular cardiomyopathy; is a autosomal dominant disease
